# autosomal recessive hypercholesterolemia

Organism: Xenopus laevis
Source: Alliance of Genome Resources disease annotations
Evidence codes: IEA electronic annotation

A familial hypercholesterolemia that is characterized by very high levels of low-density lipoprotein (LDL) cholesterol (usually above 400 mg/dl) and increased risk of premature atherosclerotic cardiovascular disease, and has material basis in autosomal recessive homozygous mutation in the low density lipoprotein receptor adaptor protein 1 gene (LDLRAP1) on chromosome 1p36.

Associated genes (2):
- ldlrap1.L (low density lipoprotein receptor adaptor protein 1 L homeolog): implicated via orthology, IEA based on LDLRAP1 (Hsa)
- ldlrap1.S (low density lipoprotein receptor adaptor protein 1 S homeolog): implicated via orthology, IEA based on LDLRAP1 (Hsa)

Identifier: DOID:0090105
Synonyms: ARH; ARH1; ARH2; autosomal recessive hypercholesterolemia 1; autosomal recessive hypercholesterolemia 2; familial autosomal recessive hypercholesterolemia
Parent terms: is a familial hypercholesterolemia
